# telencephalon (part 6 of 8)

Organism: Mus musculus
Source: Alliance of Genome Resources curated wild-type expression
Aspect: anatomical structure
Further genes annotated only to more specific terms: 4878

Genes expressed here, continued:
- Six5: (TS22, RNA in situ) PMID:14681479
- Ndufs2: (TS22, RNA in situ) PMID:14681479
- Slc6a17: (TS22, RNA in situ) PMID:14681479
- Atp5pf: (TS22, RNA in situ) PMID:14681479
- Ctr9: (TS18, western) PMID:23791194
- Eya1: (TS20, RNA in situ) PMID:9006082; (TS20, RNA in situ) PMID:31351040; 1 more
- Sod2: (TS22, RNA in situ) PMID:14681479; (TS17, RNA in situ) PMID:21710439; 3 more
- Ivd: (TS22, RNA in situ) PMID:14681479
- Vldlr: (TS24, immunohistochemistry) PMID:12586425; (TS22, RNA in situ) PMID:14681479; 1 more
- Mir132: (TS24, RT-PCR) PMID:21718763; (TS28, RT-PCR) PMID:21718763; 1 more
- Fgf13: (TS22, RNA in situ) PMID:14681479
- Bmp4: (TS19, RNA in situ) PMID:9187146; (TS19, RNA in situ) PMID:16602821; 10 more
- Hey1: (TS16, RNA in situ) PMID:15618518; (TS17, RNA in situ) PMID:15618518; 5 more
- Thbs4: (TS28, knock-in reporter)
- Atp9a: (TS19, RNA in situ) PMID:16602821
- Kif13a: (TS19, RNA in situ) PMID:11374900; (TS17, RNA in situ) PMID:11374900
- Frat1: (TS28, RT-PCR) PMID:11779183; (TS20, knock-in reporter) PMID:10534617; 1 more
- Lrfn2: (TS19, RNA in situ) PMID:16828986; (TS19, RNA in situ) PMID:16602821; 2 more
- Flt1: (TS19, RNA in situ) PMID:16602821
- Hsd11b1 (hydroxysteroid 11-beta dehydrogenase 1): (TS22, RNA in situ) PMID:14681479
- Fnbp1l (formin binding protein 1-like): (TS23, RNA in situ) PMID:21267068
- Psma6: (TS19, RNA in situ) PMID:16602821
- Smpd1: (TS22, RNA in situ) PMID:14681479
- Nrgn: (TS24, RT-PCR) PMID:15142957; (TS19, RNA in situ) PMID:20693275
- Chrna6: (TS19, RNA in situ) PMID:16602821
- Met: (TS19, RNA in situ) PMID:16602821
- Aldoa: (TS22, RNA in situ) PMID:14681479
- Arpc1a: (TS19, RNA in situ) PMID:16602821
- Gapvd1: (TS23, RNA in situ) PMID:21267068
- Glycam1: (TS19, RNA in situ) PMID:16602821
- Dpysl3: (TS22, RNA in situ) PMID:14681479; (TS23, RNA in situ) PMID:21267068
- Chrm3: (TS22, RNA in situ) PMID:14681479
- Npr3: (TS19, RNA in situ) PMID:16602821
- Eef1a2: (TS19, RNA in situ) PMID:16602821
- Cdc73: (TS19, RNA in situ) PMID:16602821; (TS18, western) PMID:23791194
- Ran: (TS25, RNA in situ) PMID:14651920; (TS27, RNA in situ) PMID:14651920; 1 more
- Csn3: (TS19, RNA in situ) PMID:16602821
- Selenow: (TS22, RNA in situ) PMID:24165879
- B3galt1: (TS22, RNA in situ) PMID:14681479
- Scd2: (TS27, RNA in situ) PMID:14651920; (TS21, RNA in situ) PMID:14651920; 2 more
- Per2: (TS19, RNA in situ) PMID:16602821; (TS22, RNA in situ) PMID:14681479
- Cdc20 (cell division cycle 20): (TS16, RT-PCR) PMID:34746147
- Casp7 (caspase 7): (TS25, RNase protection) PMID:10618441; (TS23, RNase protection) PMID:10618441; 3 more
- Cdon: (TS19, RNA in situ) PMID:10974670; (TS19, RNA in situ) PMID:16602821; 2 more
- Igfbp5: (TS19, RNA in situ) PMID:16602821
- Zfp647: (TS23, RNA in situ) PMID:21267068
- Sema3b: (TS19, RNA in situ) PMID:16602821
- Yy1: (TS19, immunohistochemistry) PMID:31097699; (TS17, immunohistochemistry) PMID:31097699
- Ankrd54: (TS19, RNA in situ) PMID:16602821
- Habp4: (TS19, RNA in situ) PMID:16602821
- Kctd18: (TS19, RNA in situ) PMID:16602821
- Sox8: (TS17, knock-in reporter) PMID:11564878
- Ppp1r1b: (TS26, immunohistochemistry) PMID:11731457; (TS22, RNA in situ) PMID:24165879; 1 more
- Erbb3 (erb-b2 receptor tyrosine kinase 3): (TS26, RNA in situ) PMID:9342050
- Casp3: (TS19, RNA in situ) PMID:16602821; (TS20, immunohistochemistry) PMID:9753320; 16 more
- Efhd2 (EF hand domain containing 2): (TS23, RNA in situ) PMID:21267068
- Prkacb: (TS22, RNA in situ) PMID:14681479
- Pola2: (TS22, RNA in situ) PMID:14681479
- Pipox: (TS22, RNA in situ) PMID:14681479
- Fam222b: (TS19, RNA in situ) PMID:16602821
- Adcyap1: (TS19, RNA in situ) PMID:16602821; (TS22, RT-PCR) PMID:17115416; 1 more
- Rbbp7: (TS17, RNA in situ) PMID:12376095
- Ifi44: (TS19, RNA in situ) PMID:16602821
- Pomgnt1: (TS22, RNA in situ) PMID:14681479
- Dbi: (TS22, RNA in situ) PMID:24165879
- Akna: (TS19, RNA in situ) PMID:16602821; (TS22, RNA in situ) PMID:14681479
- Abl2: (TS15, immunohistochemistry) PMID:9883720
- Ccn2: (TS21, RT-PCR) PMID:23863479
- Hspa12a: (TS19, RNA in situ) PMID:16602821
- Wnt5b: (TS15, RNA in situ) PMID:35831952; (TS19, RNA in situ) PMID:16602821
- Als2: (TS26, western) PMID:16802286; (TS28, western) PMID:16802286
- Ppard: (TS28, knock-in reporter); (TS28, RT-PCR)
- Pcyt1b: (TS19, RNA in situ) PMID:16602821; (TS22, RNA in situ) PMID:14681479
- Bcl11b: (TS17, RNA in situ) PMID:15618518; (TS17, RNA in situ) PMID:15465497; 8 more
- Coxfa4l2: (TS22, RNA in situ) PMID:14681479
- Efna1 (ephrin A1): (TS22, RNA in situ) PMID:14681479
- Atg12: (TS19, RNA in situ) PMID:16602821
- Gata6 (GATA binding protein 6): (TS19, RNA in situ) PMID:16602821
- Nrdc: (TS17, RNA in situ) PMID:9479496; (TS20, RNA in situ) PMID:9479496; 1 more
- Dppa3: (TS19, RNA in situ) PMID:16602821
- Limd2 (LIM domain containing 2): (TS19, RNA in situ) PMID:16602821
- Zwint: (TS19, RNA in situ) PMID:16602821
- Nova1: (TS19, RNA in situ) PMID:16602821
- Rheb: (TS19, RNA in situ) PMID:16602821
- Cckbr: (TS19, RNA in situ) PMID:16602821
- Pafah2: (TS22, RNA in situ) PMID:14681479
- Fzd4: (TS22, RNA in situ) PMID:14681479; (TS20, RNA in situ) PMID:17582687; 3 more
- Zbtb16: (TS17, RNA in situ) PMID:7623123; (TS20, RNA in situ) PMID:7623123; 1 more
- E2f3: (TS22, RNA in situ) PMID:14681479; (TS16, RT-PCR) PMID:34746147; 2 more
- Naip5: (TS19, RNA in situ) PMID:16602821
- Dip2b: (TS19, RNA in situ) PMID:16602821; (TS28, knock-in reporter) PMID:32153366
- Foxk1: (TS28, RT-PCR) PMID:23714736; (TS19, RNA in situ) PMID:16602821; 1 more
- Barx2: (TS19, RNA in situ) PMID:9122247; (TS15, RNA in situ) PMID:9122247; 1 more
- Hcn3: (TS23, RT-PCR) PMID:34429357; (TS28, RT-PCR) PMID:34429357; 2 more
- Slit3: (TS24, RNA in situ) PMID:22349628; (TS21, RNA in situ) PMID:22000108
- Dnmt1 (DNA methyltransferase 1): (TS17, RNA in situ) PMID:20059953; (TS19, RNA in situ) PMID:16602821; 3 more
- Flt3l: (TS19, RNA in situ) PMID:16602821
- Pacsin1: (TS19, RNA in situ) PMID:16602821
- Tmem109: (TS19, RNA in situ) PMID:16602821
- Twist1: (TS19, RNA in situ) PMID:16602821; (TS22, RT-PCR) PMID:27798109; 2 more
- Arg1: (TS19, RNA in situ) PMID:16602821
- Map2k2: (TS22, RNA in situ) PMID:14681479
- Sprr2a1: (TS19, RNA in situ) PMID:16602821
- Polr2b: (TS22, RNA in situ) PMID:14681479
- Map2k6: (TS22, RNA in situ) PMID:14681479; (TS24, RT-PCR) PMID:15142957
- Mapk10 (mitogen-activated protein kinase 10): (TS21, RNA in situ) PMID:8717339; (TS20, RNA in situ) PMID:8717339; 2 more
- Dlg4: (TS19, RNA in situ) PMID:16602821
- Usp16: (TS22, RNA in situ) PMID:14681479
- Cox4i1: (TS22, RNA in situ) PMID:24165879
- Ltbp3: (TS24, RNA in situ) PMID:7730318; (TS21, RNA in situ) PMID:7730318
- Gna12 (guanine nucleotide binding protein, alpha 12): (TS19, RNA in situ) PMID:16602821
- Ebag9: (TS19, RNA in situ) PMID:16602821
- Cpz: (TS22, RNA in situ) PMID:14681479
- Mirlet7c-1: (TS19, RT-PCR) PMID:31653921
- Fut9: (TS25, RT-PCR) PMID:12626397; (TS28, RT-PCR) PMID:12626397; 2 more
- Ptgds: (TS22, RNA in situ) PMID:14681479
- Gpm6b: (TS26, immunohistochemistry) PMID:1286213; (TS21, RNA in situ) PMID:15328020
- Ift88: (TS19, knock-in reporter) PMID:19036983
- Erg28: (TS21, RNA in situ) PMID:14651920; (TS25, RNA in situ) PMID:14651920; 1 more
- Gpr151: (TS28, knock-in reporter)
- Nudt9 (nudix hydrolase 9): (TS19, RNA in situ) PMID:16602821
- Acaca: (TS22, RNA in situ) PMID:14681479
- Nsd2 (nuclear receptor binding SET domain protein 2): (TS22, RNA in situ) PMID:14681479; (TS21, RNA in situ) PMID:9618163
- Dcn (decorin): (TS22, RNA in situ) PMID:14681479; (TS25, RT-PCR) PMID:17873295; 1 more
- Arvcf: (TS19, RNA in situ) PMID:16602821
- Bsx: (TS19, RNA in situ) PMID:14678827; (TS20, RNA in situ) PMID:14678827
- Slc4a3: (TS22, RNA in situ) PMID:14681479
- Tbr1: (TS17, RNA in situ) PMID:7619531; (TS17, RNA in situ) PMID:10330500; 16 more
- Pycard: (TS15, RNA in situ) PMID:11139337; (TS16, RNA in situ) PMID:11139337
- Zbtb35: (TS17, RNA in situ) PMID:12163020
- Adk: (TS28, western) PMID:33863781; (TS27, western) PMID:33863781; 2 more
- Prok2 (prokineticin 2): (TS20, RNA in situ) PMID:19030180
- E2f8 (E2F transcription factor 8): (TS19, RNA in situ) PMID:16602821
- Rtn4rl2: (TS22, RNA in situ) PMID:24165879; (TS28, RNA in situ) PMID:14664809
- Suox: (TS22, RNA in situ) PMID:14681479
- Pcnt: (TS21, immunohistochemistry) PMID:16534625; (TS23, RNA in situ) PMID:16534625
- Otx2: (TS19, RNA in situ) PMID:17980036; (TS19, RNA in situ) PMID:15759271; 22 more
- Adat1: (TS22, RNA in situ) PMID:14681479
- Txnrd3 (thioredoxin reductase 3): (TS24, RT-PCR) PMID:15142957
- Tmem33 (transmembrane protein 33): (TS19, RNA in situ) PMID:16602821
- Polr2e: (TS22, RNA in situ) PMID:14681479
- Mir181d: (TS21, RT-PCR) PMID:23650073
- Eed: (TS19, RNA in situ) PMID:16602821
- Bdp1: (TS22, RNA in situ) PMID:14681479
- Tgm3: (TS22, RNA in situ) PMID:14681479
- Lims1: (TS19, RNA in situ) PMID:16602821
- Foxg1: (TS22, RT-PCR) PMID:10804179; (TS22, RT-PCR) PMID:27224923; 70 more
- Hspb7 (heat shock protein family B (small) member 7): (TS22, RNA in situ) PMID:14681479
- Ssbp3: (TS19, RNA in situ) PMID:16602821
- Mbd3: (TS19, RNA in situ) PMID:16602821
- Ophn1: (TS28, RT-PCR) PMID:22119667; (TS28, immunohistochemistry) PMID:22119667
- Pip5k1c: (TS22, RNA in situ) PMID:14681479
- Kif5c: (TS23, RNA in situ) PMID:21267068
- Ctnnd1: (TS19, RNA in situ) PMID:16602821
- Nhlrc2: (TS19, RNA in situ) PMID:16602821
- Kif5a (kinesin family member 5A): (TS22, RNA in situ) PMID:14681479; (TS19, RNA in situ) PMID:16602821
- Idh1: (TS22, RNA in situ) PMID:14681479
- Baz2a: (TS19, RNA in situ) PMID:16602821
- Lrp12: (TS19, RNA in situ) PMID:16602821
- Lrpap1: (TS19, RNA in situ) PMID:16602821
- Mxd1: (TS22, RNA in situ) PMID:14681479
- Slc16a7: (TS22, RNA in situ) PMID:14681479
- Baiap2: (TS19, RNA in situ) PMID:16602821
- Htra1: (TS24, RT-PCR) PMID:15142957
- Pdgfrb (platelet derived growth factor receptor, beta polypeptide): (TS17, immunohistochemistry) PMID:37576598
- Lmo7 (LIM domain only 7): (TS17, RNA in situ) PMID:19035355; (TS19, RNA in situ) PMID:19035355
- Tap1: (TS22, RNA in situ) PMID:14681479
- Kras: (TS19, RT-PCR) PMID:28117393
- Sf1 (splicing factor 1): (TS19, RNA in situ) PMID:16602821; (TS19, RNA in situ) PMID:20059953
- Nectin1: (TS21, immunohistochemistry) PMID:12515806
- Dnajb9: (TS22, RNA in situ) PMID:14681479
- Kpnb1: (TS21, immunohistochemistry) PMID:23605716; (TS27, immunohistochemistry) PMID:23605716; 3 more
- Pten: (TS19, RNA in situ) PMID:16602821
- Cnmd: (TS19, RNA in situ) PMID:16602821
- Crocc2: (TS23, RNA in situ) PMID:21267068
- Tcf12: (TS22, RNA in situ) PMID:14681479; (TS19, RNA in situ) PMID:35147187
- Gpm6a: (TS26, immunohistochemistry) PMID:1286213
- Zfp2: (TS23, RNA in situ) PMID:21267068; (TS20, RNA in situ) PMID:3409867
- Gpam: (TS22, RNA in situ) PMID:14681479
- Nap1l5: (TS23, RNA in situ) PMID:21267068
- Ap3s1: (TS21, RNA in situ) PMID:14651920; (TS27, RNA in situ) PMID:14651920; 1 more
- Fbxl16: (TS16, RNA in situ) PMID:17603280; (TS17, RNA in situ) PMID:17603280
- Lnx2: (TS16, western) PMID:25279559
- Atp6v1c1: (TS22, RNA in situ) PMID:14681479
- Epha3: (TS24, RT-PCR) PMID:15142957; (TS26, immunohistochemistry) PMID:15892098; 4 more
- Pou3f3: (TS23, immunohistochemistry) PMID:22892427; (TS18, immunohistochemistry) PMID:20529129; 3 more
- Nyap1: (TS23, RNA in situ) PMID:21267068
- Helz2: (TS22, RNA in situ) PMID:14681479
- Grik5: (TS28, knock-in reporter); (TS28, RT-PCR)
- Fgf10: (TS22, RNA in situ) PMID:14681479
- Itpa: (TS22, RNA in situ) PMID:14681479
- Esco2: (TS22, RNA in situ) PMID:14681479
- Comtd1: (TS22, RNA in situ) PMID:14681479
- Epha7: (TS20, immunohistochemistry) PMID:10640695; (TS15, RNA in situ) PMID:11403717; 3 more
- Cyc1: (TS22, RNA in situ) PMID:14681479
- Cend1: (TS20, immunohistochemistry) PMID:16949349
- Eci2: (TS22, RNA in situ) PMID:14681479
- Nedd9: (TS17, RNA in situ) PMID:25120220
- Spry1: (TS19, immunohistochemistry) PMID:20047999
- Dpp6: (TS22, RNA in situ) PMID:20817268; (TS18, RNA in situ) PMID:20817268; 2 more
- Foxc2: (TS19, RNA in situ) PMID:16602821
- Trhr: (TS22, RNA in situ) PMID:14681479
- Chd7: (TS22, knock-in reporter) PMID:17334657; (TS20, immunohistochemistry) PMID:19809474; 1 more
- Ccnb2: (TS16, RT-PCR) PMID:34746147
- Nrg1: (TS20, RNA in situ) PMID:9342050; (TS20, RNA in situ) PMID:12878679; 4 more
- Slc23a2: (TS19, RNA in situ) PMID:16602821; (TS18, RNA in situ) PMID:27596508; 1 more
- Strn: (TS19, RNA in situ) PMID:16602821
- Phip: (TS19, RNA in situ) PMID:16602821
- Etl4: (TS19, knock-in reporter) PMID:16204209
- Dcc: (TS21, RNA in situ) PMID:15328020; (TS21, RNA in situ) PMID:9441666; 4 more
- Sfrp2 (secreted frizzled-related protein 2): (TS17, RNA in situ) PMID:11222670; (TS21, RNA in situ) PMID:11222670; 6 more
- Ddc: (TS22, RNA in situ) PMID:14681479
- Dguok: (TS19, RNA in situ) PMID:16602821
- Atg5: (TS19, RNA in situ) PMID:16602821
- Limd1: (TS18, RNA in situ) PMID:21194568; (TS20, RNA in situ) PMID:21194568
- Pou3f1: (TS22, RNA in situ) PMID:14681479; (TS19, RNA in situ) PMID:20059953; 5 more
- Nkain4: (TS19, RNA in situ) PMID:16602821; (TS22, RNA in situ) PMID:14681479
- Tgtp1 (T cell specific GTPase 1): (TS22, RNA in situ) PMID:14681479
- Atp5if1: (TS22, RNA in situ) PMID:24165879; (TS19, RNA in situ) PMID:16602821
- Aff4: (TS22, RNA in situ) PMID:14681479
- Anpep: (TS22, RNA in situ) PMID:14681479; (TS23, immunohistochemistry) PMID:17888402
- Aatf: (TS22, RNA in situ) PMID:14681479; (TS19, RNA in situ) PMID:16602821
- Pip4k2a: (TS22, RNA in situ) PMID:14681479
- Ppp1r9b: (TS19, RNA in situ) PMID:16602821
- Srebf2 (sterol regulatory element binding factor 2): (TS19, RNA in situ) PMID:20059953
- B3galnt1: (TS22, RNA in situ) PMID:14681479; (TS28, RT-PCR)
- Krt19: (TS19, RNA in situ) PMID:16602821
- Chgb: (TS19, RNA in situ) PMID:16602821
- Galnt17: (TS22, RNA in situ) PMID:14681479; (TS28, northern) PMID:7808217
- Prkn: (TS19, RNA in situ) PMID:16602821; (TS22, RNA in situ) PMID:14681479
- Syt4: (TS22, RNA in situ) PMID:14681479
- Nmnat2: (TS22, RNA in situ) PMID:14681479
- Mageh1: (TS22, RNA in situ) PMID:14681479
- Mt2 (metallothionein 2): (TS22, RNA in situ) PMID:34321999
- Snx5: (TS19, RNA in situ) PMID:16602821
- Ankmy2: (TS28, western) PMID:25077969
- Plcz1: (TS22, RNA in situ) PMID:14681479
- Trp53: (TS16, RT-PCR) PMID:34746147; (TS26, RNA in situ) PMID:1821855; 4 more
- Mir484 (microRNA 484): (TS17, RT-PCR) PMID:27378146
- Angpt2: (TS19, RNA in situ) PMID:16602821
- Dpm1: (TS22, RNA in situ) PMID:14681479
- Pds5a: (TS22, RNA in situ) PMID:14681479
- Bpifa2: (TS19, RNA in situ) PMID:16602821
- Cdk7: (TS16, RT-PCR) PMID:34746147
- Mir181c: (TS21, RT-PCR) PMID:23650073
- Wnt2b: (TS17, RNA in situ) PMID:17509151; (TS22, RNA in situ) PMID:14681479; 14 more
- Lhx2: (TS24, immunohistochemistry) PMID:23863479; (TS17, RNA in situ) PMID:15618518; 27 more
- Nono: (TS21, RNA in situ) PMID:15328020
- Ndufa7: (TS22, RNA in situ) PMID:14681479
- Zfp106: (TS28, RT-PCR) PMID:27418600
- Ube2g2: (TS22, RNA in situ) PMID:14681479
- Mir30d: (TS27, RT-PCR) PMID:21718763; (TS24, RT-PCR) PMID:21718763; 1 more
- Irf5: (TS18, western) PMID:20456021
- Rsrp1: (TS19, RNA in situ) PMID:16602821
- Mir19a: (TS23, RT-PCR) PMID:21660949; (TS21, RT-PCR) PMID:21660949; 1 more
- Zc2hc1a (zinc finger, C2HC-type containing 1A): (TS23, RNA in situ) PMID:21267068
- Trim9: (TS19, RNA in situ) PMID:16602821; (TS22, RNA in situ) PMID:14681479; 3 more
- Hdac2 (histone deacetylase 2): (TS28, immunohistochemistry) PMID:18651664; (TS19, RNA in situ) PMID:16602821; 2 more
- Herc3: (TS19, RNA in situ) PMID:16602821
- Acd: (TS16, RT-PCR) PMID:28437249
- Pcdh12: (TS19, RNA in situ) PMID:16602821
- Lef1: (TS22, RNA in situ) PMID:8223271; (TS22, RNA in situ) PMID:11335128; 6 more
- Fam181a: (TS28, RT-PCR) PMID:26407640
- Cerk: (TS22, RNA in situ) PMID:14681479
- Nhlh1: (TS20, RNA in situ) PMID:14578122
- Lzts3: (TS19, RNA in situ) PMID:16602821
- Erbb4 (erb-b2 receptor tyrosine kinase 4): (TS26, RNA in situ) PMID:9342050; (TS22, RT-PCR) PMID:27798109; 3 more
- Amotl2 (angiomotin-like 2): (TS21, RT-PCR) PMID:23863479
- Ahcy: (TS22, RNA in situ) PMID:14681479
- Ckb: (TS19, RNA in situ) PMID:16602821; (TS22, RNA in situ) PMID:14681479
- Eif4e3: (TS19, RNA in situ) PMID:16602821
- Zic3: (TS19, RNA in situ) PMID:20059953; (TS20, RNA in situ) PMID:22623663; 5 more
- Lrfn3: (TS17, RNA in situ) PMID:18848646; (TS25, RNA in situ) PMID:16828986; 1 more
- Erc2: (TS19, RNA in situ) PMID:16602821
- Zgpat: (TS23, RNA in situ) PMID:21267068
- Prdx6b: (TS22, RNA in situ) PMID:14681479
- D16Ertd472e: (TS22, RNA in situ) PMID:14681479
- Ccdc85c: (TS23, immunohistochemistry) PMID:22056358; (TS26, immunohistochemistry) PMID:22056358; 2 more
- Hmgb3: (TS20, RNA in situ) PMID:21194568
- Bnip3: (TS19, RNA in situ) PMID:16602821
- Dusp6 (dual specificity phosphatase 6): (TS17, RNA in situ) PMID:11960712; (TS24, RT-PCR) PMID:15142957; 3 more
- Dct: (TS22, RNA in situ) PMID:14681479; (TS21, RNA in situ) PMID:1280558; 3 more
- Ube2l3: (TS28, northern) PMID:8901595
- Pgk1: (TS22, RNA in situ) PMID:14681479
- Tle3: (TS15, RNA in situ) PMID:8892234; (TS20, RNA in situ) PMID:8989517; 5 more
- Bambi: (TS22, RNA in situ) PMID:14681479
- Actr10: (TS22, RNA in situ) PMID:14681479
- Nr0b1 (nuclear receptor subfamily 0, group B, member 1): (TS22, RNA in situ) PMID:14681479
- Prodh2: (TS22, RNA in situ) PMID:14681479
- Brca1: (TS16, RT-PCR) PMID:34746147; (TS22, RNA in situ) PMID:14681479
- Cdkn1c: (TS22, RNA in situ) PMID:14681479; (TS16, RT-PCR) PMID:34746147; 3 more
- Rr562: (TS21, RNA in situ) PMID:11874916
- Phb2: (TS22, RNA in situ) PMID:14681479
- Rhoq: (TS25, RNA in situ) PMID:14651920; (TS21, RNA in situ) PMID:14651920; 1 more
- Prkcz: (TS23, immunohistochemistry) PMID:23863479; (TS19, RNA in situ) PMID:16602821; 1 more
- Gpr183: (TS19, RNA in situ) PMID:16602821
- Slc22a13: (TS22, RNA in situ) PMID:14681479
- Kcnj2: (TS21, RNA in situ) PMID:37968388
- Snhg1: (TS19, RNA in situ) PMID:16602821
- Wdr13: (TS19, RNA in situ) PMID:16602821
- Prkag1: (TS21, RNA in situ) PMID:14651920; (TS25, RNA in situ) PMID:14651920; 1 more
- Wnt4: (TS15, RNA in situ) PMID:35831952; (TS22, RNA in situ) PMID:14681479; 1 more
- Phactr3: (TS28, northern) PMID:16974080
- Gas6: (TS23, RNA in situ) PMID:21267068
- Adra2b (adrenergic receptor, alpha 2b): (TS19, RNA in situ) PMID:16602821
- Map2k4: (TS22, RNA in situ) PMID:14681479; (TS19, RNA in situ) PMID:10095085
- Ets1: (TS22, RNA in situ) PMID:14681479
- Fer (FER tyrosine kinase): (TS19, RNA in situ) PMID:16602821
- Nrgnos: (TS19, RNA in situ) PMID:20693275
- Ndufs4: (TS22, RNA in situ) PMID:14681479
- Sparcl1 (SPARC-like 1): (TS27, immunohistochemistry) PMID:35253855; (TS26, immunohistochemistry) PMID:35253855; 4 more
- Klf13: (TS22, RNA in situ) PMID:14681479
- Neurod1: (TS22, immunohistochemistry) PMID:24038449; (TS23, RNA in situ) PMID:15469968; 11 more
- Smo (smoothened, frizzled class receptor): (TS19, RNA in situ) PMID:16602821
- Calb1: (TS21, immunohistochemistry) PMID:19037081; (TS21, immunohistochemistry) PMID:19074032; 5 more
- Htr1d: (TS19, RNA in situ) PMID:16602821
- Amfr: (TS17, RNA in situ) PMID:18537943; (TS19, RNA in situ) PMID:18537943; 1 more
- Bub1b: (TS22, RNA in situ) PMID:14681479; (TS19, immunohistochemistry) PMID:35905187
- Map3k14 (mitogen-activated protein kinase kinase kinase 14): (TS22, RNA in situ) PMID:14681479
- Sos1: (TS19, RNA in situ) PMID:16602821
- Dusp8: (TS19, RNA in situ) PMID:16602821
- Btg4: (TS19, RNA in situ) PMID:16602821
- Ctsl: (TS19, RNA in situ) PMID:16602821
- Lhx5as1: (TS20, RNA in situ) PMID:34170322
- Dnal4: (TS19, RNA in situ) PMID:16602821
- Sox17: (TS19, RNA in situ) PMID:16602821
- Sowaha (sosondowah ankyrin repeat domain family member A): (TS24, RT-PCR) PMID:15142957
- Tagln3: (TS19, RNA in situ) PMID:16602821
- Aldh1l1: (TS22, RNA in situ) PMID:14681479
- Wnt7a: (TS20, RNA in situ) PMID:10607827; (TS20, RNA in situ) PMID:9584130; 4 more
- Ubqln2: (TS21, RNA in situ) PMID:15328020
- Lgr5: (TS28, RNA in situ) PMID:37651925
- Rmst: (TS17, RNA in situ) PMID:20062813; (TS15, RNA in situ) PMID:20062813
- Cck: (TS19, RNA in situ) PMID:16602821; (TS22, RNA in situ) PMID:14681479; 2 more
- Robo2: (TS24, RNA in situ) PMID:22349628; (TS25, immunohistochemistry) PMID:18054781; 4 more
- Mknk1: (TS22, RNA in situ) PMID:14681479
- Smu1 (smu-1 suppressor of mec-8 and unc-52 homolog (C. elegans)): (TS19, RNA in situ) PMID:16602821
- Pank1: (TS22, RNA in situ) PMID:14681479
- Terf1 (telomeric repeat binding factor 1): (TS16, RT-PCR) PMID:28437249
- Aars1: (TS22, RNA in situ) PMID:14681479
- Itpr1: (TS17, RNA in situ) PMID:9986730
- Ocln: (TS22, RNA in situ) PMID:14681479
- Ptprs (protein tyrosine phosphatase receptor type S): (TS28, northern) PMID:7529177; (TS19, RNA in situ) PMID:16602821; 1 more
- Znrd2: (TS24, RNA in situ) PMID:10512749
- Atp6v0d1: (TS22, RNA in situ) PMID:14681479
- Tyms: (TS22, RNA in situ) PMID:14681479
- Frat2 (frequently rearranged in advanced T cell lymphomas 2): (TS22, RNA in situ) PMID:14681479
- Mc3r: (TS19, RNA in situ) PMID:16602821
- Sox18 (SRY (sex determining region Y)-box 18): (TS17, immunohistochemistry) PMID:37576598
- Onecut3: (TS22, RNA in situ) PMID:14681479; (TS23, RNA in situ) PMID:21267068
- Myo5a: (TS19, RNA in situ) PMID:16602821
- Crabp1: (TS22, RNA in situ) PMID:1333403; (TS22, RNA in situ) PMID:14681479; 1 more
- Zfp521: (TS19, RNA in situ) PMID:16602821
- Septin7: (TS22, RNA in situ) PMID:14681479
- Jag2: (TS19, RNA in situ) PMID:16602821
- Mir24-1: (TS24, RT-PCR) PMID:21718763; (TS27, RT-PCR) PMID:21718763; 1 more
- Fzd2: (TS22, RNA in situ) PMID:14681479; (TS15, RNA in situ) PMID:17582687; 2 more
- Gal: (TS19, RNA in situ) PMID:16602821
- Clcn1: (TS19, RNA in situ) PMID:16602821
- Trib2: (TS19, RNA in situ) PMID:16602821
- Mdh1: (TS22, RNA in situ) PMID:14681479
- Gadd45a: (TS17, RNA in situ) PMID:21843656
- Kdm2b: (TS17, RT-PCR) PMID:31317506; (TS17, western) PMID:31317506
- Mab21l1: (TS20, RNA in situ) PMID:34170322
- Ndst1: (TS22, RNA in situ) PMID:14681479
- Hymai: (TS21, RNA in situ) PMID:11448939
- Fubp3: (TS22, RNA in situ) PMID:14681479
- Gabrr3 (gamma-aminobutyric acid type A receptor subunit rho 3): (TS19, RNA in situ) PMID:16602821
- Zbtb18: (TS19, RNA in situ) PMID:16602821; (TS22, RNA in situ) PMID:14681479
- Plp2: (TS19, RNA in situ) PMID:16602821
- Pigf: (TS22, RNA in situ) PMID:14681479
- Gaa: (TS19, RNA in situ) PMID:16602821; (TS28, RNA in situ) PMID:10233847
- Mthfd2: (TS22, RNA in situ) PMID:14681479
- Phf2: (TS22, RNA in situ) PMID:14681479
- Atf6b: (TS22, RNA in situ) PMID:14681479
- Ptf1a: (TS19, RNA in situ) PMID:16602821
- Zeb1: (TS15, immunohistochemistry) PMID:42121129; (TS19, RNA in situ) PMID:16602821; 4 more
- Acadvl (acyl-Coenzyme A dehydrogenase, very long chain): (TS22, RNA in situ) PMID:14681479
- Insig2: (TS19, RNA in situ) PMID:16602821
- Tuba8: (TS21, RNA in situ) PMID:19896110
- Sema6c: (TS28, knock-in reporter)
- Tnni3 (troponin I, cardiac 3): (TS22, RNA in situ) PMID:14681479
- Tspan7: (TS19, RNA in situ) PMID:16602821
- Rara (retinoic acid receptor, alpha): (TS20, RT-PCR) PMID:14967906; (TS20, immunohistochemistry) PMID:8174226; 5 more
- Cenpf: (TS22, RNA in situ) PMID:14681479
- Slc13a3: (TS19, RNA in situ) PMID:16602821
- Kctd11: (TS17, RNA in situ) PMID:12186855
- Ccnb1: (TS16, western) PMID:23048031; (TS16, RT-PCR) PMID:34746147
- Slc67a1: (TS23, RNA in situ) PMID:21267068; (TS22, RNA in situ) PMID:14681479
- Prune1 (prune exopolyphosphatase): (TS17, RNA in situ) PMID:17033939; (TS19, RNA in situ) PMID:16602821; 2 more
- Got2: (TS22, RNA in situ) PMID:14681479
- Plk3: (TS19, RNA in situ) PMID:16602821
- Pcbp3: (TS22, RNA in situ) PMID:14681479
- Cyp4v3: (TS19, RNA in situ) PMID:16602821
- Cacna1e: (TS28, RT-PCR) PMID:20188150; (TS27, RT-PCR) PMID:20188150; 1 more
- Chst15: (TS22, RNA in situ) PMID:14681479
- Parp9: (TS22, RNA in situ) PMID:18069692; (TS25, RNA in situ) PMID:18069692; 3 more
- Slc35b4: (TS22, RNA in situ) PMID:14681479
- Stmn3: (TS22, RNA in situ) PMID:14681479
- Dpf3: (TS19, RNA in situ) PMID:16602821
- Bmpr2: (TS19, RNA in situ) PMID:16602821; (TS17, RNA in situ) PMID:19393343; 1 more
- Ugp2: (TS22, RNA in situ) PMID:14681479
- Mid1: (TS19, RNA in situ) PMID:20059953; (TS20, RNA in situ) PMID:9467009; 3 more
- Hoxa2: (TS22, RNA in situ) PMID:14681479
- Abcb1a: (TS19, RNA in situ) PMID:16602821
- Maob: (TS19, RNA in situ) PMID:16602821
- Scn11a: (TS28, RT-PCR)
- Igdcc3: (TS17, RNA in situ) PMID:9507132; (TS17, knock-in reporter) PMID:11486040; 1 more
- Ass1 (argininosuccinate synthetase 1): (TS22, RNA in situ) PMID:14681479
- Dip2a: (TS22, RNA in situ) PMID:14681479; (TS17, RNA in situ) PMID:12137943; 2 more
- Parp1: (TS20, RNA in situ) PMID:18069692
- Mau2: (TS22, RNA in situ) PMID:14681479
- Dab1: (TS19, RNA in situ) PMID:16602821; (TS22, RNA in situ) PMID:14681479; 3 more
- Lrfn5: (TS19, RNA in situ) PMID:16828986; (TS25, RNA in situ) PMID:16828986
- Ybx1: (TS19, RNA in situ) PMID:20059953
- Pxn: (TS17, western) PMID:28935710
- Ppp6r2: (TS23, RNA in situ) PMID:21267068; (TS19, RNA in situ) PMID:16602821
- Tmsb4x: (TS20, RNA in situ) PMID:7739809; (TS22, RNA in situ) PMID:24165879
- Vegfa: (TS24, immunohistochemistry) PMID:26646502
- Rpp14: (TS22, RNA in situ) PMID:14681479
- Lamc1: (TS22, RNA in situ) PMID:14681479; (TS19, RNA in situ) PMID:16602821
- Hs6st1: (TS22, RNA in situ) PMID:14681479
- Arid1a: (TS22, RNA in situ) PMID:14681479; (TS19, RNA in situ) PMID:11318604
- Tube1: (TS19, RNA in situ) PMID:16602821
- Ezr: (TS26, RNA in situ) PMID:15465499; (TS23, RNA in situ) PMID:15465499; 6 more
- Me3: (TS22, RNA in situ) PMID:14681479
- Ube3c: (TS22, RNA in situ) PMID:14681479
- Etfb: (TS22, RNA in situ) PMID:14681479
- Kif3b (kinesin family member 3B): (TS27, western) PMID:7559760; (TS28, immunohistochemistry) PMID:7559760; 1 more
- Cap1: (TS19, RNA in situ) PMID:16602821
- Slc16a1: (TS22, RNA in situ) PMID:14681479
- Lalba: (TS22, RNA in situ) PMID:14681479
- Syne1: (TS22, RNA in situ) PMID:14681479
- Snw1: (TS22, RNA in situ) PMID:14681479
- Mapk8ip2: (TS22, RNA in situ) PMID:14681479
- Cbx3: (TS28, northern); (TS19, RNA in situ) PMID:20059953; 1 more
- Fgfr3: (TS20, RNA in situ) PMID:16309667; (TS23, immunohistochemistry) PMID:12644244; 7 more
- Ctps1: (TS22, RNA in situ) PMID:14681479
- Rps6ka2: (TS22, RNA in situ) PMID:14681479
- Mertk: (TS19, RNA in situ) PMID:16602821
- Zfpm2: (TS23, RNA in situ) PMID:10330188; (TS21, RNA in situ) PMID:10330188
- Slc6a9: (TS28, knock-in reporter); (TS28, RT-PCR)
- Jarid2: (TS22, RNA in situ) PMID:14681479
- Foxe3: (TS22, RNA in situ) PMID:14681479
- Marcks: (TS21, RNA in situ) PMID:15328020
- Hopx: (TS22, RNA in situ) PMID:34321999; (TS24, RT-PCR) PMID:15142957
- Ube2i: (TS20, RNA in situ) PMID:11025202
- Gstp2: (TS22, RNA in situ) PMID:14681479
- Nfe2l3: (TS24, RT-PCR) PMID:15142957
- Lmx1b: (TS19, RNA in situ) PMID:20059953
- Ganab: (TS22, RNA in situ) PMID:14681479
- Pnck: (TS21, RNA in situ) PMID:17056143; (TS22, RNA in situ) PMID:14681479
- Anln: (TS19, immunohistochemistry) PMID:17283184; (TS17, immunohistochemistry) PMID:17283184
- Ntm (neurotrimin): (TS19, RNA in situ) PMID:16602821; (TS22, RNA in situ) PMID:14681479
- Pcca: (TS22, RNA in situ) PMID:14681479
- Ofd1: (TS22, RNA in situ) PMID:11179005
- Chd8: (TS16, RT-PCR) PMID:33627187; (TS20, western) PMID:33627187
- Ttc3: (TS20, RNA in situ) PMID:9603993; (TS20, RNA in situ) PMID:10473140; 3 more
- Tgm2: (TS21, RT-PCR) PMID:15857675; (TS23, RT-PCR) PMID:15857675
- Rcan2: (TS19, RNA in situ) PMID:16602821; (TS28, immunohistochemistry) PMID:21862448
- Sinhcaf: (TS15, RNA in situ) PMID:30070635; (TS24, RT-PCR) PMID:15142957
- Nr1d2 (nuclear receptor subfamily 1, group D, member 2): (TS22, RNA in situ) PMID:14681479
- Atg16l1: (TS19, RNA in situ) PMID:16602821
- Nek6: (TS22, RNA in situ) PMID:14681479
- Srsf11: (TS21, RNA in situ) PMID:14651920; (TS25, RNA in situ) PMID:14651920; 1 more
- Gmps: (TS22, RNA in situ) PMID:14681479
- Ctnna2: (TS20, RNA in situ) PMID:8174789; (TS22, RNA in situ) PMID:14681479; 2 more
- Casp12: (TS18, RNase protection) PMID:10618441; (TS25, RNase protection) PMID:10618441; 4 more
- Msi1 (musashi RNA-binding protein 1): (TS17, immunohistochemistry) PMID:11588182; (TS19, immunohistochemistry) PMID:8660864; 2 more
- Taldo1: (TS22, RNA in situ) PMID:14681479
- Spire2: (TS28, northern) PMID:20723621
- Satb1: (TS22, RNA in situ) PMID:14681479
- Mir679: (TS23, RNA in situ) PMID:21267068
- Fes: (TS19, RNA in situ) PMID:16602821
- Bub1: (TS22, RNA in situ) PMID:14681479
- Kpna2: (TS22, RNA in situ) PMID:14681479
- Chd5: (TS21, immunohistochemistry) PMID:24120991; (TS28, RT-PCR) PMID:24120991
- Rai1: (TS19, RNA in situ) PMID:16602821
- Rora: (TS19, RNA in situ) PMID:16602821; (TS22, RNA in situ) PMID:14681479; 1 more
- Hibadh: (TS19, RNA in situ) PMID:16602821
- Gli2: (TS19, RNA in situ) PMID:8150204; (TS19, RNA in situ) PMID:16602821; 2 more
- Nfrkb: (TS22, RNA in situ) PMID:14681479
- Dek: (TS19, immunohistochemistry) PMID:39984731; (TS19, western) PMID:39984731

Identifier: EMAPA:16910
Parent terms: part of future forebrain; part of forebrain
Child terms with annotated genes: telencephalic vesicle (11); telencephalon floor plate (5); telencephalon lateral wall (3087); telencephalon roof plate (11); telencephalon mantle layer (800); telencephalon marginal layer (162); telencephalon ventricular layer (3087); lateral ventricle (451); cerebral cortex (7302); choroid invagination (434); corpus striatum (3260); telencephalon meninges (180); olfactory lobe (5178); temporal lobe (43); allocortex (4973); ganglionic eminence (1876); basal ganglia (2865); telencephalon septum (1389); hippocampus (4804); basal forebrain (548); hippocampal formation (4970); dentate gyrus primordium (21); prospective hippocampal fissure (3); telencephalon subventricular zone (1279); cerebral hemisphere (7315); cortical hem (101); rostral migratory stream (105); pallium (5258); subpallium (42); cortical antihem (13); telencephalon vascular element (33)
